L-isoleucine:2-oxoglutarate transaminase activity
Sus scrofa, Gene Ontology annotations

Catalysis of the reaction: L-isoleucine + 2-oxoglutarate = (S)-3-methyl-2-oxopentanoate + L-glutamate.

Identifier: GO:0052656
Synonyms: L-isoleucine aminotransferase activity; L-isoleucine-2-oxoglutarate transaminase activity
Parent terms: is a branched-chain-amino-acid:2-oxoglutarate transaminase activity
Aspect: molecular function
Evidence codes: IBA biological aspect of ancestor; IEA electronic annotation; ISS sequence or structural similarity

Genes annotated directly (2):
- BCAT1 (branched chain amino acid transaminase 1): enables, IBA; IEA
- BCAT2 (branched chain amino acid transaminase 2): enables, IBA; ISS; IEA
